Gene list: GOBP_PLATELET_AGGREGATION
Species: Homo sapiens
Database: MSigDB 2026.2.Hs, GO biological process
Description: platelet aggregation
Exact source: GO:0070527

Members (67):
HBB, PDPN, TMX1, LYN, FIBP, FERMT3, HTR2A, P2RY12, CEACAM1, PLEK, GNAS, CELA2B, SYK, PEAR1, FLNA, TYRO3, PIK3CG, MYL9, UBASH3B, METAP1, STXBP1, F11R, C1QTNF1, CSRP1, IL6R,
SERPINE2, ENTPD1, TLN1, CD9, STXBP3, ACTG1, GP6, CLIC1, JAK2, FGB, IL6ST, ADGRG1, CELA2A, ALOX12, ILK, VCL, PRKCA, PPIA, MYL12A, EMILIN2, VPS33B, TUBB1, PRKG1, PIK3CB, ITGB3,
PDGFRA, HSPB1, PRKCQ, BLOC1S4, ADAMTS18, RAP2B, FGG, MMRN1, SH2B3, FGA, MFSD2B, SLC6A4, PRKCD, CTSG, GATA1, IL6, ACTB
